Disease: hypophosphatasia
Species: Xenopus tropicalis
Database: Alliance of Genome Resources disease annotations
Description: A syndrome characterized by disruption of mineralization of bones and teeth that has material basis in mutation in the ALPL gene on chromosome 1p36.12.
Identifier: DOID:14213
Synonyms: deficiency of alkaline phosphatase; hypophosphatasias
Parent terms: is a autosomal genetic disease; is a syndrome; is a metal metabolism disorder
Child terms with annotated genes: adult hypophosphatasia (1); infantile hypophosphatasia (3); childhood hypophosphatasia (1)
Evidence codes: IEA electronic annotation

Associated genes (3):
- alpl (alkaline phosphatase, liver/bone/kidney): implicated via orthology, IEA based on ALPL (Hsa); IEA based on PHO8 (Sce)
- alpi (alkaline phosphatase, intestinal, gene 1): implicated via orthology, IEA based on PHO8 (Sce)
- alpi.2 (alkaline phosphatase, intestinal, gene 2): implicated via orthology, IEA based on PHO8 (Sce)
